# brucellosis

Organism: Homo sapiens
Source: Harmonizome dataset DISEASES Text-mining Gene-Disease Association Evidence Scores
Set type: disease
Association: gene-disease associations from automated text-mining of biomedical literature
Measurement: association by text-mining

A primary bacterial infectious disease that is caused by the bacteria of the genus Brucella, when humans come in contact with contaminated animals or animal products or ingestion of infected food products. The disease has_symptom fever, has_symptom sweat, has_symptom headache, has_symptom back pain, has_symptom physical weakness, has_symptom joint pain and has_symptom fatigue. (Human Disease Ontology, DOID_11077)

Genes (129):
REV1, MEFV, ITGA2, STAB2, SLC11A1, CD79A, RPL9, LRP5, PSG8, SPSB3, CRP, AKR7A2, SPSB4, KDM5D, PI3, MYD88, CD4, FBXO21, LYZ, NABP1, TLR2, HSPD1, DLST, GPR162, KCNH3,
HTRA1, IL4, TLR4, LAMP1, ANKS1B, MAN2A1, IRF1, PLEK2, GPR84, TNF, RPS12, MVK, NLRC4, SGSM3, DNAJB9, CREG1, IFI30, WDR13, ARRDC3, NUBPL, ERLIN2, SAA2, MID1, NLRP3, NFU1,
EMC3, PPP1R14A, MAFF, METAP1, ARSI, SAA1, IFNG, CLPP, SLC30A2, BDKRB2, RAB2A, TSPO, KNL1, PRRC2A, IL2, SERPINA5, MAP6, VDAC2, ADA, RFXANK, TCHH, ATP5F1B, CD69, NONO, BIRC6,
TLR9, IFNGR2, CYTIP, CASP2, ULBP1, CHAD, TNFRSF1A, BID, MDH2, ADORA2B, ANPEP, TES, TLR10, CD80, PDSS1, IL1RN, HCAR2, IL18, PSTPIP1, CAND2, METAP2, POMC, IL10, CXCL8, ASL,
TMPO, TUB, TIRAP, MICA, EGR3, ALPG, ALPP, ALPL, IL1B, MRAP, STING1, LY75, CSF1, CARD17P, CD9, EEA1, WDR11, AIM2, ACOT13, IL18BP, IRAK4, GRHL1, HLA-B, SCNN1A, DYNLT1,
NAA50, DSPP, BIRC7, IL12B
